Organism: Homo sapiens
Source: KEA3, GTEx.coexp library
Content: genes co-expressed with the kinase across GTEx samples

Co-expressed genes (300):
AAK1, ABCG4, ACAP3, ACSL6, ACTL6B, ADAM11, ADAM22, ADCY1, ADD2, ADGRL1, AKAIN1, ALS2, AMER3, AMPH, ANK3, AP3B2, APBA2, ARHGDIG, ARK2C, ATP2B2, ATP2B3, ATP6V0A1, ATP6V1G2, ATP8A2, B3GNT4,
B4GALNT1, BARHL1, BARHL2, BEGAIN, BEND6, BRSK2, BSN, C14orf132, CA10, CACNA1A, CACNA1B, CACNB4, CACNG2, CALM1, CALN1, CAMK2B, CAMK2N2, CAMK4, CAMKK2, CARMIL3, CCDC175, CCDC177, CCSAP, CDH10, CDH18,
CDH22, CDK5R1, CELF4, CELSR3, CKMT1A, CKMT1B, CLSTN1, CLSTN3, CLVS1, CLVS2, CNKSR2, CNNM1, CNPY1, CPLX2, CPNE9, CRTC1, DENND6B, DGCR5, DIRAS2, DISP2, DNAJC5, DNM1, DNM3, DOC2A, DOCK3,
EIF4E1B, ELAVL3, EN2, ENO2, FAM131B, FAM135B, FAM171A2, FAM234B, FAM241B, FAT2, FBXO44, FGF17, FSD1, FSTL5, GABRA1, GABRB2, GABRD, GABRG2, GALNT9, GDAP1L1, GDPD1, GFOD2, GOLGA7B, GPR137C, GPR158,
GPR162, GPR83, GPRIN1, GRIA4, GRID2, GRIK2, GRIN2C, GRIPAP1, GRM1, HCN3, HECTD4, HPCAL1, HTR5A, HTR5A-AS1, IGDCC3, IGLON5, IGSF21, IQSEC2, IQSEC3, KCNA1, KCNA2, KCNAB3, KCNC1, KCND2, KCNJ3,
KCNJ9, KCNK1, KCNK9, KCNQ2, KCNT1, KCTD2, KCTD6, KCTD8, KIAA0513, KIFC2, KLC1, KLC2, KNDC1, KRT222, KRTAP5-AS1, LHFPL4, LINC02054, LINC02210, LINC02693, LPCAT4, LZTS3, MADD, MAGEE2, MAP7D2, MAPK8IP2,
MAPK8IP3, MAPKBP1, MAPT, MAST1, MCF2L, MEGF11, MIR124-1HG, MIR600HG, MIR9-3HG, MKRN2OS, MMP24, MYT1, NAP1L2, NDRG3, NDRG4, NDUFA6-DT, NECAP1, NEUROD2, NHLH2, NMNAT2, NOL4, NOS1AP, NPTX1, NRXN2, OIP5-AS1,
OLFM3, OPCML, PABPC1L2A, PABPC1L2B, PAK5, PANX2, PAX6, PCDHA5, PCDHA8, PCDHGC4, PCLO, PCNX2, PDZD7, PHYHIP, PKD1, PLK5, PODXL2, POLB, PPFIA3, PPFIA4, PPIP5K1, PPM1H, PRKCZ, PRKCZ-AS1, PRR36,
PRRT1, PRRT2, PSD3, PTPRR, PURG, RAB15, RAB26, RAB3IP, RAC3, RALGPS1, RALYL, RASGRF1, RBFOX3, REPS1, RHBDL1, RIMS1, RIPPLY2, RIT2, RNF112, RNFT2, RTN1, RTN4R, SAMD14, SBK1, SCAMP5,
SCN2A, SCN2B, SCN8A, SCRT2, SH3GL2, SLC12A5, SLC1A6, SLC25A22, SLC35F3, SLC35F4, SLC6A17, SLC6A7, SLC8A2, SMIM18, SNAP25, SNAP25-AS1, SNAP91, SNCB, SPOCK2, SPTAN1, SPTBN2, SPTBN4, SRGAP3, SRRM3, SRRM4,
SS18L1, STMN2, STRC, STX1B, STXBP1, STXBP5L, SV2A, SV2B, SVOP, SYNGR1, SYP, SYT3, SYT4, TBC1D24, TCEAL6, TFAP2E, TIAM1, TMEM132E, TMEM145, TMEM151B, TMEM178A, TMEM266, TMEM59L, TMEM63C, TNFRSF25,
TOLLIP, TRIM11, TRIM37, TRIM46, TRIM67, TRIM9, TRPM3, TTBK1, TUBB4A, UNC13A, UNC5A, UNC79, UNC80, UNCX, VARS2, VPS53, VSX1, XKR7, YPEL4, ZFYVE28, ZIC2, ZIC3, ZIC4, ZIC5, ZNF382

Kinase: MAP3K9 (mitogen-activated protein kinase kinase kinase 9)
